Organism: Homo sapiens
Source: KEA3, STRING.bind library
Content: physical partners from STRING

Interacting proteins (26):
- AP2A1 (adaptor related protein complex 2 subunit alpha 1)
- AP2A2 (adaptor related protein complex 2 subunit alpha 2)
- AP2B1 (adaptor related protein complex 2 subunit beta 1)
- AP2M1 (adaptor related protein complex 2 subunit mu 1)
- AP2S1 (adaptor related protein complex 2 subunit sigma 1)
- ARHGEF12 (Rho guanine nucleotide exchange factor 12)
- ATF1 (activating transcription factor 1)
- ATM (ATM serine/threonine kinase)
- CLTA (clathrin light chain A)
- CLTC (clathrin heavy chain)
- FGFR3 (fibroblast growth factor receptor 3)
- HTR2A (5-hydroxytryptamine receptor 2A)
- L1CAM (L1 cell adhesion molecule)
- MAGI1 (membrane associated guanylate kinase, WW and PDZ domain containing 1)
- MAPK1 (mitogen-activated protein kinase 1)
- PEA15 (proliferation and apoptosis adaptor protein 15)
- PPM1D (protein phosphatase, Mg2+/Mn2+ dependent 1D)
- RHOA (ras homolog family member A)
- RPS6KA1 (ribosomal protein S6 kinase A1)
- RPS6KA2 (ribosomal protein S6 kinase A2)
- RPS6KA6 (ribosomal protein S6 kinase A6)
- SH3GL2 (SH3 domain containing GRB2 like 2, endophilin A1)
- SHANK1 (SH3 and multiple ankyrin repeat domains 1)
- SLC9A3 (solute carrier family 9 member A3)
- STMN1 (stathmin 1)
- YBX1 (Y-box binding protein 1)

Kinase: RPS6KA3 (ribosomal protein S6 kinase A3)
